Organism: Schizosaccharomyces pombe
Source: PomBase single-locus phenotype annotations

Genes whose perturbation gives this phenotype (5):
- ark1 (aurora kinase): ark1-as3 (amino_acid_mutation, Not assayed or wild type, microscopy) PMID:22825872
- bub1 (protein kinase Bub1): bub1-SATATA (amino_acid_mutation, Not assayed or wild type, microscopy) PMID:24477934
- mad1 (mitotic spindle checkpoint protein Mad1): mad1-RLK/ALA (amino_acid_mutation, Not assayed or wild type, microscopy) PMID:24477934; mad1-585-676 (partial_amino_acid_deletion, Not assayed or wild type, microscopy) PMID:24477934; mad1-564-676 (partial_amino_acid_deletion, Not assayed or wild type, microscopy) PMID:24477934; 5 more
- ndc80 (protein Ndc80): ndc80-21 (amino_acid_mutation, Not assayed or wild type, microscopy) PMID:21256022; ndc80-AK01 (amino_acid_mutation, Not assayed or wild type, microscopy) PMID:26900649
- spc7 (outer kinetochore KNL network protein, KNL-1 family member, blinkin, Spc7): spc7-5TA (amino_acid_mutation, Not assayed or wild type, microscopy) PMID:27618268; spc7-12TA (amino_acid_mutation, Not assayed or wild type, microscopy) PMID:27618268; spc7-3TA (amino_acid_mutation, Not assayed or wild type, microscopy) PMID:27618268; 2 more

Phenotype: decreased protein localization to kinetochore during mitotic spindle assembly checkpoint signaling
A cell phenotype observed in the vegetative growth phase of the life cycle in which the localization of a protein to the kinetochore of a chromosome is decreased during mitotic spindle assembly checkpoint signaling.
Identifier: FYPO:0005300
Synonyms: decreased protein localisation to kinetochore during mitotic spindle assembly checkpoint signalling; decreased protein localization to kinetochore during mitotic cell cycle spindle assembly checkpoint signaling; decreased protein localization to kinetochore during signal transduction involved in mitotic spindle assembly checkpoint; decreased protein localization to kinetochore during spindle assembly checkpoint signaling during mitotic cell cycle; defective protein recruitment to unattached kinetochores; reduced protein localization to kinetochore during mitotic spindle assembly checkpoint signaling
Parent terms: is a decreased protein localization to kinetochore during mitotic M phase
